Organism: Homo sapiens
Source: Probes & Drugs

Targets (4):
- HDAC6 (histone deacetylase 6): biochemical pActivity 5.21
- RRM1 (ribonucleotide reductase catalytic subunit M1): inhibitor
- RRM2 (ribonucleotide reductase regulatory subunit M2): inhibitor
- RRM2B (ribonucleotide reductase regulatory TP53 inducible subunit M2B): inhibitor

Compound: Didox
